# xenobiotic detoxification by transmembrane export across the plasma membrane

Organism: Candida parapsilosis CDC317
Source: Gene Ontology annotations
Aspect: biological process
Evidence codes: IEA electronic annotation

A process that reduces or removes the toxicity of a xenobiotic by exporting it outside the cell.

Genes annotated directly: acts upstream of or within, IEA (10):
- CPAR2_213250 (uncharacterized protein)
- CPAR2_405280 (pleiotropic drug resistance family ABC transporter)
- CPAR2_600730 (pleiotropic drug resistance family ABC transporter)
- CPAR2_110160 (uncharacterized protein)
- CDR1B
- CPAR2_703330 (uncharacterized protein)
- CPAR2_200150 (uncharacterized protein)
- CPAR2_700030 (pleiotropic drug resistance family ABC transporter)
- CDR3 (Cdr3p)
- CPAR2_603800 (pleiotropic drug resistance family ABC transporter)

Identifier: GO:1990961
Parent terms: is a xenobiotic export from cell; is a export across plasma membrane; part of detoxification
